# PMC7522543 F6

Organism: Homo sapiens
Source: Enrichr library PFOCR Pathways 2023
Set type: genes read from a pathway figure of a published paper
Resource: https://pfocr.wikipathways.org/

Genes (97):
- AKT2 (AKT serine/threonine kinase 2)
- AKT3 (AKT serine/threonine kinase 3)
- AR (androgen receptor)
- ARAF (A-Raf proto-oncogene, serine/threonine kinase)
- ATF4 (activating transcription factor 4)
- BAD (BCL2 associated agonist of cell death)
- BCL2 (BCL2 apoptosis regulator)
- BRAF (B-Raf proto-oncogene, serine/threonine kinase)
- CASP9 (caspase 9)
- CCND1 (cyclin D1)
- CCNE1 (cyclin E1)
- CCNE2 (cyclin E2)
- CDKN1A (cyclin dependent kinase inhibitor 1A)
- CDKN1B (cyclin dependent kinase inhibitor 1B)
- CHUK (component of inhibitor of nuclear factor kappa B kinase complex)
- CREB1 (cAMP responsive element binding protein 1)
- CREB3 (cAMP responsive element binding protein 3)
- CREB3L1 (cAMP responsive element binding protein 3 like 1)
- CREB3L2 (cAMP responsive element binding protein 3 like 2)
- CREBBP (CREB binding lysine acetyltransferase)
- CTNNB1 (catenin beta 1)
- E2F1 (E2F transcription factor 1)
- E2F2 (E2F transcription factor 2)
- E2F3 (E2F transcription factor 3)
- EGFR (epidermal growth factor receptor)
- EP300 (EP300 lysine acetyltransferase)
- ERBB2 (erb-b2 receptor tyrosine kinase 2)
- ERG (ETS transcription factor ERG)
- ETV5 (ETS variant transcription factor 5)
- FGFR1 (fibroblast growth factor receptor 1)
- FGFR2 (fibroblast growth factor receptor 2)
- FOXO1 (forkhead box O1)
- GRB2 (growth factor receptor bound protein 2)
- GSK3B (glycogen synthase kinase 3 beta)
- HRAS (HRas proto-oncogene, GTPase)
- HSP90AA1 (heat shock protein 90 alpha family class A member 1)
- HSP90AB1 (heat shock protein 90 alpha family class B member 1)
- HSP90B1 (heat shock protein 90 beta family member 1)
- IK (IK cytokine)
- IKBKB (inhibitor of nuclear factor kappa B kinase subunit beta)
- IKBKG (inhibitor of nuclear factor kappa B kinase regulatory subunit gamma)
- KLK1 (kallikrein 1)
- KLK1B1
- KLK1B11
- KLK1B16
- KLK1B21
- KLK1B22
- KLK1B24
- KLK1B26
- KLK1B27
- KLK1B3
- KLK1B4
- KLK1B5
- KLK1B8
- KLK1B9
- KLK3 (kallikrein related peptidase 3)
- KRAS (KRas proto-oncogene, GTPase)
- MAK (male germ cell associated kinase)
- MAP2K1 (mitogen-activated protein kinase kinase 1)
- MAP2K2 (mitogen-activated protein kinase kinase 2)
- MAPK1 (mitogen-activated protein kinase 1)
- MAPK3 (mitogen-activated protein kinase 3)
- MDM2 (MDM2 proto-oncogene)
- MMP9 (matrix metallopeptidase 9)
- MTOR (mechanistic target of rapamycin kinase)
- NFKB1 (nuclear factor kappa B subunit 1)
- NFKBIA (NFKB inhibitor alpha)
- NKX3-1 (NK3 homeobox 1)
- NRAS (NRAS proto-oncogene, GTPase)
- PDGFA (platelet derived growth factor subunit A)
- PDGFB (platelet derived growth factor subunit B)
- PDGFC (platelet derived growth factor C)
- PDGFD (platelet derived growth factor D)
- PDGFRA (platelet derived growth factor receptor alpha)
- PDGFRB (platelet derived growth factor receptor beta)
- PIK3CA (phosphatidylinositol-4,5-bisphosphate 3-kinase catalytic subunit alpha)
- PIK3CB (phosphatidylinositol-4,5-bisphosphate 3-kinase catalytic subunit beta)
- PIK3CD (phosphatidylinositol-4,5-bisphosphate 3-kinase catalytic subunit delta)
- PIK3R2 (phosphoinositide-3-kinase regulatory subunit 2)
- PIK3R3 (phosphoinositide-3-kinase regulatory subunit 3)
- PLAT (plasminogen activator, tissue type)
- PLAU (plasminogen activator, urokinase)
- PTEN (phosphatase and tensin homolog)
- RB1 (RB transcriptional corepressor 1)
- RELA (RELA proto-oncogene, NF-kB subunit)
- SOS1 (SOS Ras/Rac guanine nucleotide exchange factor 1)
- SOS2 (SOS Ras/Rho guanine nucleotide exchange factor 2)
- SRD5A2 (steroid 5 alpha-reductase 2)
- TCF7 (transcription factor 7)
- TCF7L1 (transcription factor 7 like 1)
- TCF7L2 (transcription factor 7 like 2)
- TF (transferrin)
- TGFA (transforming growth factor alpha)
- TMPRSS2 (transmembrane serine protease 2)
- TP53 (tumor protein p53)
- TRF
- ZEB1 (zinc finger E-box binding homeobox 1)

Study: PMC7522543
